Gene list: Pulmonary collapse; interstitial and compensatory emphysema
Species: Homo sapiens
Database: Enrichr library PheWeb 2019
Set type: genes mapped to variants associated with a trait
Resource: http://pheweb.sph.umich.edu/

Genes (20):
- ZNF704 (zinc finger protein 704)
- FAT3 (FAT atypical cadherin 3)
- CRYBA4 (crystallin beta A4)
- DMTF1 (cyclin D binding myb like transcription factor 1)
- NBEA (neurobeachin)
- BTBD3 (BTB domain containing 3)
- FGFR2 (fibroblast growth factor receptor 2)
- PDX1 (pancreatic and duodenal homeobox 1)
- DPH6 (diphthamine biosynthesis 6)
- CASZ1 (castor zinc finger 1)
- STK3 (serine/threonine kinase 3)
- NRP1 (neuropilin 1)
- UBE2NL (ubiquitin conjugating enzyme E2 N like (gene/pseudogene))
- PRKD3 (protein kinase D3)
- ELAPOR2 (endosome-lysosome associated apoptosis and autophagy regulator family member 2)
- PRRX1 (paired related homeobox 1)
- UNC5D (unc-5 netrin receptor D)
- KLHDC10 (kelch domain containing 10)
- PTPRD (protein tyrosine phosphatase receptor type D)
- SLC25A3 (solute carrier family 25 member 3)
